# TG(20:5(5Z,8Z,11Z,14Z,17Z)/22:6(4Z,7Z,10Z,13Z,16Z,19Z)/o-18:0)

Organism: Homo sapiens
Source: Harmonizome dataset HMDB Metabolites of Enzymes
Set type: metabolite
Association: protein-metabolite associations by manual literature curation
Measurement: association by literature curation

Genes (34):
APOA1, APOA4, APOA5, APOB, APOC3, APOE, CD36, CEL, CES1, CETP, CPT1A, CPT1B, CPT2, DGAT1, DGAT2, LIPA, LIPC, LIPE, LIPF, LIPG, LPL, MGLL, MOGAT1, MOGAT2, MOGAT3,
MTTP, P4HB, PLB1, PNLIP, PNLIPRP1, PNLIPRP2, PNPLA3, PNPLA4, SLC27A1

Link: http://www.hmdb.ca/metabolites/HMDB55800
